Organism: Sus scrofa
Source: Gene Ontology annotations
Aspect: biological process
Evidence codes: IEA electronic annotation

Genes annotated directly: involved in, IEA (4):
TACR1, TAC3, GNAQ, TACR3

GO term: phospholipase C-activating tachykinin receptor signaling pathway
A phospholipase C-activating receptor G protein-coupled receptor signaling pathway initiated by tachykinin binding to its receptor on the surface of a target cell, and ending with the regulation of a downstream cellular process, e.g. transcription.
Identifier: GO:0007209
Parent terms: is a phospholipase C-activating G protein-coupled receptor signaling pathway; is a tachykinin receptor signaling pathway
